Organism: Mus musculus
Source: miEAA, GO Annotations indirect mature

microRNAs (60):
mmu-miR-290a-5p mmu-miR-298-5p mmu-miR-34b-5p mmu-miR-15a-5p mmu-miR-3473d mmu-miR-3064-3p mmu-miR-466d-5p mmu-miR-124-3p mmu-miR-451a mmu-miR-223-3p mmu-miR-292a-5p mmu-miR-495-3p mmu-miR-324-3p mmu-miR-340-5p mmu-miR-467e-5p mmu-miR-3082-5p mmu-miR-7b-5p mmu-miR-509-5p mmu-miR-706 mmu-miR-301b-3p mmu-miR-674-5p mmu-miR-17-5p mmu-miR-544-5p mmu-miR-206-3p mmu-miR-129-5p
mmu-miR-669f-3p mmu-miR-717 mmu-miR-3097-3p mmu-miR-335-5p mmu-miR-10b-5p mmu-miR-136-5p mmu-miR-335-3p mmu-miR-466l-5p mmu-miR-133a-3p mmu-miR-539-5p mmu-miR-467h mmu-miR-466k mmu-miR-144-3p mmu-let-7b-5p mmu-miR-296-3p mmu-miR-30e-5p mmu-miR-758-3p mmu-miR-5135 mmu-miR-1192 mmu-miR-291b-3p mmu-miR-467b-5p mmu-miR-1a-3p mmu-miR-101b-3p mmu-miR-24-3p mmu-miR-149-5p
mmu-miR-297a-5p mmu-miR-10a-5p mmu-miR-350-3p mmu-miR-27a-5p mmu-miR-339-5p mmu-miR-466i-5p mmu-miR-362-5p mmu-miR-22-3p mmu-miR-1895 mmu-miR-875-5p

microRNA set: negative regulation of hepatocyte apoptotic process (GO:1903944)
